Gene set: Chromosome 15 ring
Species: Homo sapiens
Database: Enrichr library Rare Diseases AutoRIF ARCHS4 Predictions
Set type: genes associated with a disease
Resource: https://amp.pharm.mssm.edu/geneshot/

Genes (200):
VSTM4, LAMC1, MAGI2, NID2, ENPP1, SLC39A14, FGF5, ADAMTS1, SH3PXD2A, SLC35F5, EVC, TMTC1, LPP, FLRT2, DLC1, CKAP4, HOOK3, BACE1, ZNF37A, COL8A1, CYP2C9, MFAP5, KIAA1328, ADAMTS6, MPV17L,
CLN5, ADAMTS5, TRAM2, DNAJC10, SETD7, MPDZ, COL12A1, ADAMTS2, DOCK7, ITGA11, APOH, PARVA, FAM241A, FERMT2, BDNF, NID1, LAMA4, SEC23A, SERPINA10, CCBE1, ITGA1, KCNE4, FAM114A1, TMEM45A, MYO1B,
SBF2, HEG1, SPTLC3, TRIO, RDH16, MRC2, CPLANE1, PTPN14, ACSM2A, PXDN, FGA, RAPH1, MXRA5, COL1A1, FN1, PDE1C, ITGBL1, CALU, CDH13, WFDC1, CALHM5, EHBP1, MIPOL1, CRIM1, HACD3,
PAMR1, BHMT2, SNTB2, C1orf198, COL16A1, EXT1, VASN, COL5A2, OLA1P3, REV3L, ACSM2B, SPOCK1, CD248, PTPRK, SEMA3C, AOX1, PTGIS, C4BPB, SASH1, EFEMP2, ADAMTS12, CLMP, PDGFRA, FAT4, CALD1,
INTU, RAB23, PLEKHA5, ALDH1L2, KDELR3, SMARCA1, CFAP69, CCDC80, FKBP10, KCNK2, MYLK, FKBP9, TMEM263, CDH11, TMEM106B, FGB, PLA2R1, ABCA6, C1S, COL5A1, CCDC122, RBMS3, PTPRG, MAT1A, CPB2,
DST, PDGFRB, UGGT2, LAMB1, SVEP1, LOXL2, OSMR, PLOD2, DDR2, COBLL1, DOCK1, ADAMTSL1, PCDHGB5, FRMD6, RASEF, SPARC, COL3A1, LTBP2, LMO7, HERC4, SLIT3, TIGD1, JCAD, WTIP, LAMA2,
ADAMTSL3, CDKL5, FAM228B, BLOC1S6, LOXL1, CREB3L1, MBNL2, SEC24D, TBX18, RECK, RNF152, COL1A2, ASPA, P3H1, SLC2A10, ARHGEF12, GPX8, HPN, COL6A3, BMP1, TJP1, MXRA8, LPAR1, BMPR2, LOX,
GREM1, VGLL3, FSTL1, LRP6, DSEL, RPAP2, ABCC6, ALB, DCBLD1, GAN, TOR1AIP2, TF, FNDC3B, LTBP1, TEAD1, LRP1, PEAK1, FKBP14, SEC31A, ASB3, PRRX1, ZC3H14, AFAP1, FRK, ABCA9
